Gene list: intracellular transport
Species: Homo sapiens
Database: Harmonizome dataset GO Biological Process Annotations 2015
Description: The directed movement of substances within a cell. (Gene Ontology, GO_0046907)
Link: http://amigo.geneontology.org/amigo/term/GO:0046907
Set type: biological process

Genes (1229):
AAAS, ABCA1, ABCD1, ABCG1, ABRA, ACACA, ACACB, ACD, ACTR2, ADORA1, ADRA1A, ADRB2, AGAP3, AGFG1, AGT, AHCYL1, AIP, AKAP12, AKAP13, AKAP5, AKAP6, AKR1C3, AKT1, AKT2, AKTIP,
ALKBH5, ALMS1, ALS2, ALYREF, AMN, ANK1, ANK2, ANK3, ANKFY1, ANKRD27, ANKRD50, ANKRD54, ANP32A, ANXA2, AP1B1, AP1G1, AP1G2, AP1M1, AP1M2, AP1S1, AP1S2, AP1S3, AP2A1, AP2A2, AP2B1,
AP2M1, AP2S1, AP3B1, AP3B2, AP3D1, AP3M1, AP3M2, AP3S1, AP3S2, AP4B1, AP4E1, AP4M1, AP5B1, AP5M1, AP5S1, AP5Z1, APBA1, APOE, APP, APPBP2, ARCN1, ARF1, ARFGAP1, ARFGAP3, ARFGEF2,
ARFIP1, ARFRP1, ARHGAP21, ARHGEF2, ARL1, ARL3, ARL4C, ARL6, ARL6IP1, ARRB1, ARSB, ASPSCR1, ATG14, ATG3, ATG4A, ATG4B, ATG4C, ATG4D, ATL2, ATL3, ATOX1, ATP10A, ATP10B, ATP10D, ATP1B1,
ATP2A2, ATP2B4, ATP2C1, ATP5F1A, ATP5F1B, ATP5F1C, ATP5F1D, ATP5F1E, ATP5MC1, ATP5MC2, ATP5MC3, ATP5ME, ATP5MF, ATP5MG, ATP5PB, ATP5PD, ATP5PF, ATP5PO, ATP7B, ATP9A, ATP9B, ATXN1, AXIN1, BBS1, BBS12,
BBS2, BBS4, BBS5, BBS7, BCAP29, BCAP31, BCL3, BCL6, BECN1, BECN2, BET1, BET1L, BHLHA15, BICD1, BICD2, BICDL1, BID, BLOC1S1, BLOC1S2, BLOC1S3, BLOC1S4, BLOC1S5, BLOC1S6, BLZF1, BMAL1,
BSG, BUD13, C2CD5, CACNA1C, CACNB1, CACNG1, CALR, CAMK1, CAMK4, CBLB, CCDC22, CCDC93, CCHCR1, CCL19, CCL21, CCL3, CCR5, CCR7, CCS, CD209, CD24, CD63, CD74, CDC37, CDC40,
CDC42, CDK5, CDX2, CEP131, CEP57, CERT1, CFL1, CHCHD4, CHERP, CHGA, CHIC2, CHM, CHML, CHMP1A, CHMP1B, CHMP2A, CHMP2B, CHMP4A, CHMP4B, CHMP4C, CHMP5, CHMP6, CHMP7, CHP1, CHTOP,
CILK1, CITED1, CLEC4M, CLINT1, CLIP1, CLN3, CLTA, CLTB, CLTC, CLTCL1, CNIH4, CNTNAP1, COG1, COG2, COG3, COG4, COG5, COG6, COG7, COMMD1, COPA, COPB1, COPB2, COPE, COPG1,
COPG2, COPZ1, COPZ2, CORO1A, CPLX2, CPSF1, CPSF2, CPSF3, CPT1A, CPT1B, CPT2, CREB3L2, CSE1L, CSPG5, CTSA, CTTN, CUL3, CYTH3, DAG1, DCLK1, DCTN1, DDIT3, DDOST, DDX19B, DDX25,
DDX39A, DDX39B, DENND2A, DENND3, DENND5A, DERL1, DERL2, DHX38, DMAC2L, DNAJC19, DNAJC27, DNAJC6, DNLZ, DNM2, DOP1B, DPY30, DRD1, DRD2, DTNBP1, DUSP16, DYNC1I1, DYNC2H1, DYNLT1, EEA1, EGF,
EGR2, EHD1, EHD2, EHD3, EHD4, EIF2D, EIF4E, EIF5A, EIF6, EMP2, ENAH, ENTR1, ENY2, EPG5, EPS15, ERBIN, ERC1, ERGIC1, ERO1A, ERP29, EVI5, EXOC2, EXOC5, F2R, FBXO22,
FBXO7, FGF2, FGF9, FHIP1B, FIS1, FKBP1A, FKBP1B, FLNA, FLVCR1, FMN2, FTH1, FTL, FYB1, FYCO1, FYRD1, FYTTD1, GABARAP, GABARAPL2, GAS6, GBF1, GCC1, GCC2, GCKR, GDAP1, GFER,
GGA1, GGA2, GGA3, GIPC1, GLE1, GOLGA1, GOLGA3, GOLGA4, GOLGA5, GOLGA7, GOLPH3, GOPC, GOSR1, GOSR2, GPD1, GPIHBP1, GPRASP1, GRIK2, GRPEL1, GRPEL2, GSK3B, HAP1, HDAC6, HERC2, HES1,
HGS, HGSNAT, HHEX, HID1, HIF1A, HIKESHI, HMGXB4, HNRNPA1, HOMER3, HOOK1, HOOK2, HOOK3, HPS4, HSP90AA1, HSPA4, HSPA8, HSPA9, HTATIP2, HTR2A, HTR2B, HTR2C, HTT, IBTK, ICMT, IFIT1,
IFNG, IFT122, IFT140, IFT20, IFT22, IFT27, IFT43, IFT46, IFT52, IFT54, IFT56, IFT57, IFT70A, IFT70B, IFT74, IFT81, ING1, INPP5K, IPO11, IPO13, IPO4, IPO5, IPO7, IPO8, IPO9,
ITGB1, ITPR1, ITPR3, JAK2, JAK3, JPH1, JPH2, JPH3, JPH4, JUN, KATNB1, KCNIP3, KDELR1, KDELR2, KIDINS220, KIF13A, KIF13B, KIF14, KIF16B, KIF1A, KIF1B, KIF1C, KIF3A, KIF3B, KIF3C,
KIF4A, KIF5A, KIF5B, KIF5C, KIFAP3, KIFBP, KIT, KLC1, KLC2, KLC3, KLHL12, KLHL20, KPNA1, KPNA2, KPNA3, KPNA4, KPNA5, KPNA6, KPNA7, KPNB1, KRT18, LAMP1, LAT, LAT2, LCA5,
LCK, LLGL1, LMAN1, LMAN2, LMAN2L, LMF1, LMNA, LMTK2, LONP2, LRBA, LRPPRC, LSG1, LTBP2, LYST, LZTS2, M6PR, MACF1, MAGI2, MAGOH, MALT1, MAP1B, MAP1S, MAP2K1, MAPK1, MAPK9,
MAPT, MCM3AP, MCOLN1, MCU, MCUB, MCUR1, MFF, MFN2, MGARP, MGRN1, MICALL1, MICALL2, MICU1, MICU2, MILR1, MKKS, MLPH, MLX, MLXIP, MON2, MPC1, MPC1L, MPC2, MPPE1, MRGPRX2,
MRPL18, MT-ATP6, MT-ATP8, MT3, MTERF4, MTM1, MTX1, MTX2, MTX3, MYADM, MYBBP1A, MYL12A, MYO10, MYO18A, MYO1B, MYO1C, MYO1D, MYO5A, MYO6, MYO7A, MYRIP, NAGPA, NAPA, NAPB, NAPG,
NBAS, NBEA, NBEAL2, NCBP1, NCBP2, NCF1, NCKIPSD, NDE1, NDEL1, NDUFA13, NEDD4, NEFL, NEFM, NEMF, NEUROD1, NFKBIA, NGFR, NKD2, NLGN1, NMD3, NME7, NMT2, NOC2L, NOL3, NOL6,
NOP58, NPC1, NPC2, NPM1, NPTX1, NRBP1, NSF, NSMAF, NSRP1, NUDT4, NUP107, NUP133, NUP153, NUP155, NUP160, NUP205, NUP214, NUP42, NUP50, NUP54, NUP58, NUP62, NUP93, NUP98, NUS1,
NUTF2, NXF1, NXF3, NXF5, NXT1, OGA, OPA1, OPRD1, OPTN, OR1D2, OS9, OSBPL5, P2RX7, PABPN1, PACS1, PACS2, PAFAH1B1, PALM, PAM16, PAN3, PARD3, PCM1, PCSK9, PDCD6, PDE2A,
PDIA3, PEX1, PEX10, PEX12, PEX14, PEX16, PEX19, PEX2, PEX26, PEX3, PEX5, PEX5L, PEX6, PEX7, PGAP1, PHAX, PHETA1, PHETA2, PHIP, PICALM, PICK1, PIK3C3, PIK3CD, PIK3CG, PIK3R1,
PIK3R4, PIKFYVE, PIP5K1A, PKD1, PKD2, PLA2G3, PLCG2, PLEKHA8, PML, PMPCA, PMPCB, PNPT1, POFUT3, POLA2, POLDIP3, POLR2D, POU1F1, PPP1R10, PPP3CA, PREB, PRICKLE1, PRKAA2, PRKAB2, PRKAG2, PRKCE,
PRKCI, PRKCZ, PRKD1, PRKG2, PSEN1, PTCH1, PTPRC, PTTG1IP, PUM1, RAB10, RAB11A, RAB11B, RAB11FIP3, RAB12, RAB13, RAB14, RAB15, RAB17, RAB18, RAB19, RAB1A, RAB1B, RAB20, RAB21, RAB22A,
RAB24, RAB25, RAB26, RAB27A, RAB27B, RAB29, RAB2A, RAB2B, RAB30, RAB31, RAB32, RAB33A, RAB33B, RAB34, RAB35, RAB36, RAB37, RAB38, RAB39A, RAB39B, RAB3A, RAB3B, RAB3C, RAB3D, RAB3GAP2,
RAB3IP, RAB40A, RAB40AL, RAB40B, RAB40C, RAB41, RAB42, RAB43, RAB4A, RAB4B, RAB5A, RAB5B, RAB5C, RAB6A, RAB6B, RAB6C, RAB7A, RAB7B, RAB8A, RAB8B, RAB9A, RAB9B, RABGEF1, RABL2A, RABL2B,
RABL3, RAE1, RAMP1, RAMP2, RAMP3, RAN, RANBP1, RANBP17, RANBP2, RANBP3, RANBP3L, RANGRF, RASEF, RASGRP1, RASSF9, RBM15B, RBM22, RBM8A, RBSN, REEP2, RER1, RERE, RFFL, RFTN1, RGP1,
RGPD1, RGPD2, RGPD3, RGPD4, RGPD8, RGS14, RHOB, RHOBTB3, RHOD, RHOT1, RHOT2, RIC1, RILP, RILPL1, RILPL2, RIMS1, RIMS2, RINT1, RITA1, RNF126, RNPS1, RP2, RPAIN, RPGR, RPH3A,
RPH3AL, RPL10, RPL10A, RPL11, RPL12, RPL13, RPL13A, RPL14, RPL15, RPL18, RPL18A, RPL19, RPL21, RPL22, RPL23, RPL23A, RPL24, RPL26, RPL26L1, RPL27, RPL27A, RPL28, RPL29, RPL3, RPL30,
RPL31, RPL32, RPL34, RPL35, RPL35A, RPL36, RPL36A, RPL37, RPL37A, RPL38, RPL39, RPL3L, RPL4, RPL41, RPL5, RPL6, RPL7, RPL7A, RPL8, RPL9, RPLP0, RPLP1, RPLP2, RPN1, RPN2,
RPS10, RPS11, RPS12, RPS13, RPS14, RPS15, RPS15A, RPS16, RPS17, RPS18, RPS19, RPS2, RPS20, RPS21, RPS23, RPS24, RPS25, RPS27, RPS27A, RPS28, RPS29, RPS3, RPS3A, RPS4X, RPS4Y1,
RPS5, RPS6, RPS7, RPS8, RPS9, RPSA, RSRC1, RTN2, RTP3, RTP4, RYR1, RYR2, S100A13, SAMM50, SAR1A, SAR1B, SARNP, SCAMP1, SCAMP2, SCAMP3, SCARB2, SCFD1, SCG5, SCYL1, SCYL2,
SDAD1, SDCBP, SDCBP2, SEC11A, SEC11C, SEC13, SEC22A, SEC22B, SEC22C, SEC23A, SEC23B, SEC23IP, SEC24A, SEC24B, SEC24C, SEC24D, SEC31A, SEC61A1, SEC61B, SEC61G, SEC62, SEC63, SELENOS, SERAC1, SET,
SGSM2, SGSM3, SH3D19, SH3GL2, SIL1, SIX2, SIX3, SLBP, SLC11A1, SLC18A2, SLC25A10, SLC25A12, SLC25A13, SLC25A14, SLC25A15, SLC25A20, SLC25A24, SLC25A30, SLC25A32, SLC25A33, SLC25A37, SLC25A6, SLC30A6, SLC8A1, SLC8A3,
SLC8B1, SLN, SLU7, SMDT1, SMG1, SMG5, SMG6, SMG7, SMURF1, SNAP23, SNAPIN, SNF8, SNUPN, SNX1, SNX11, SNX13, SNX15, SNX16, SNX17, SNX18, SNX2, SNX27, SNX3, SNX33, SNX4,
SNX5, SNX6, SNX8, SNX9, SOD1, SORL1, SORT1, SPAG9, SPAST, SPCS1, SPCS2, SPCS3, SPG7, SPIRE1, SPIRE2, SPRN, SPTBN1, SPTBN5, SQSTM1, SRP14, SRP19, SRP54, SRP68, SRP72, SRP9,
SRPRA, SRPRB, SRRM1, SRSF1, SRSF10, SRSF11, SRSF12, SRSF2, SRSF3, SRSF4, SRSF5, SRSF6, SRSF7, SRSF9, SSNA1, SSR1, SSR2, SSR3, SSR4, SSX2IP, STAM, STAM2, STAP1, STAR, STARD3,
STAT3, STEAP2, STOML2, STON2, STRADA, STRADB, STX10, STX11, STX12, STX16, STX17, STX18, STX19, STX1A, STX1B, STX2, STX3, STX4, STX5, STX6, STX7, STX8, STXBP4, STYX, SURF4,
SYK, SYNDIG1, SYNGR1, SYNGR2, SYNRG, SYS1, SYTL1, SYTL2, SYTL3, SYTL4, SYTL5, TAOK2, TAP1, TAP2, TAPBP, TBC1D10A, TBC1D10B, TBC1D10C, TBC1D14, TBC1D17, TBC1D20, TBC1D5, TCF7L2, TESC, TEX261,
TGFB1, TGFB2, TGFB3, TGFBRAP1, TGS1, THOC1, THOC2, THOC3, THOC5, THOC6, THOC7, TIMM10, TIMM10B, TIMM13, TIMM17A, TIMM17B, TIMM21, TIMM22, TIMM23, TIMM44, TIMM50, TIMM8A, TIMM8B, TIMM9, TINAGL1,
TLK1, TMCO6, TMED10, TMED2, TMED9, TMEM115, TMEM165, TNF, TNPO1, TNPO2, TNPO3, TOB1, TOM1, TOM1L1, TOM1L2, TOMM20, TOMM20L, TOMM22, TOMM34, TOMM40, TOMM5, TOMM6, TOMM7, TOMM70, TP53,
TPCN2, TPR, TRAK1, TRAK2, TRAM1, TRAPPC1, TRAPPC10, TRAPPC2, TRAPPC2L, TRAPPC4, TRAPPC8, TRDN, TRIM27, TRIP11, TRNT1, TRPM1, TRPS1, TRPV5, TSC1, TSC2, TSG101, TSNARE1, TSPO, TST, TTC21B,
TUBA1A, TUBA1B, TUBA1C, TUBB, TXNDC5, TXNIP, U2AF2, UBA52, UBB, UBC, UBE2O, UCHL1, UCP1, UCP2, UCP3, UGT8, UNC93B1, UPF1, UPF2, UPF3A, UPF3B, USE1, USO1, USP6NL, UVRAG,
UXT, VAMP2, VAMP3, VAMP4, VAMP5, VAMP7, VAMP8, VAPA, VAPB, VCP, VIPAS39, VPS11, VPS13A, VPS13C, VPS13D, VPS16, VPS18, VPS25, VPS26A, VPS26B, VPS26C, VPS28, VPS29, VPS35, VPS35L,
VPS36, VPS37A, VPS37B, VPS37C, VPS37D, VPS39, VPS41, VPS45, VPS4A, VPS4B, VPS51, VPS53, VPS54, VTA1, VTI1A, VTI1B, WAS, WASHC1, WASHC2A, WASHC2C, WASHC4, WASHC5, WDFY3, WDFY4, WDR19,
WDR35, WFS1, WHAMM, WRN, XCL1, XCR1, XPO1, XPO5, XPO6, XPO7, XPOT, YKT6, YWHAB, YWHAE, YWHAG, YWHAH, YWHAQ, YWHAZ, ZC3H11A, ZC3H3, ZDHHC3, ZFAND2B, ZFAND6, ZFYVE16, ZFYVE9,
ZNF384, ZP2, ZP3, ZW10
